Gene list: PMC7914369-thnov11p3676s2.xls-BPTF-signature-geneId BPTF
Species: Homo sapiens
Database: Enrichr library Rummagene transcription factors
Study: PMC7914369
Set type: gene sets mined from supplementary tables of open-access papers
Resource: https://rummagene.com/

Genes (207):
ABTB2 ADAMTS15 AK2 ALG10 ALG10B ALKBH3 ALKBH8 ALOX5AP AMHR2 ANKS1B ANO3 ANO6 ARAP1 ARHGAP42 ARHGDIB ATF1 ATP23 ATXN7L3B B3GNT6 BBS10 BCAT1 BCDIN3D BICDL1 C2CD3 CADM1
CALCA CASP12 CATSPER1 CCDC81 CD163 CD44 CD82 CD9 CDADC1 CDK1 CDON CFL1 CHRM1 CNTF CORO1C CPM CRACR2A CREBL2 CRYBG2 CSRNP2 CTR9 CWC15 DAO DCLK1 DHX37
DIP2B DUSP6 DYNLL1 E2F8 EED EID3 ELK3 ELOA EMP1 ENO2 ETNK1 ETS1 EXTL1 EZH2 FAT3 FBXL14 FGF3 FNDC3A FOXK1 GABARAPL1 GABARAPL3 GDPD4 GDPD5 GJB4 GRIA4
GRIK4 H1-7 HMGA2 HOXA1 HOXB2 HSD17B6 HTR2A HTR3A INSC IPO8 ITPR2 KCNA4 KCNJ11 KDM2B KDM6B KICS2 KIF21A KITLG KLHL35 KPNA6 KRR1 KRT71 KSR2 LAYN LIMA1
LMO2 LRIG3 LRRC43 LRTM2 LUZP2 MAGOHB MAN1C1 MAPK4 MED19 MMP13 MMP20 MMP3 MRGPRX2 MRGPRX3 MRPL42 MSI1 MTNR1B MYCN MYOM3 NAV2 NAV3 NCOR2 NECTIN1 NEDD1 NELL2
NKAIN1 NOS1 NR4A1 NT5DC3 NTF3 NTS OR4C45 OSBPL8 OTOG P2RX4 PANX3 PAX8 PCED1B PDE3A PGM2L1 PHLDA1 PKP2 PLCH2 PLEKHA7 PPM1H PPP1R12A PRDM10 PRMT8 PTHLH PTPRJ
PTPRO PUM1 RBM19 RCN1 RFC5 RNF19B RNFT2 RPUSD4 RUNX3 SCAF11 SCN8A SERINC2 SERP2 SFN SHANK2 SIK2 SLC2A13 SLC41A2 SLC6A15 SLC7A1 SLC9A1 SLN SMCO4 SNRPF SNX19
SORL1 SPOCD1 SPX SRC SSPN STAC3 STARD13 SYT1 SYT10 TAPBPL TBX3 TCTN1 TDG TEX26 THAP12 TLCD5 TMCC3 TMEM117 TMEM119 TMEM132B TMTC3 TRIM29 TRIM44 TSC22D1 TSPAN18
TXNRD1 VWCE VWF WNK1 WNT11 ZC3H12C ZSCAN20
